Organism: Xenopus laevis
Source: Xenbase phenotype annotations

Genes whose perturbation gives this phenotype (2):
- fzd7.L (frizzled class receptor 7 L homeolog): morpholino injection PMID:23562607
- fzd7.S (frizzled class receptor 7 S homeolog): morpholino injection PMID:23562607

Phenotype: abnormal JNK cascade
Abnormal JNK cascade.
Identifier: XPO:0131718
